Organism: Xenopus laevis
Source: Alliance of Genome Resources disease annotations
Evidence codes: IEA electronic annotation

Associated genes (2):
- hspb1.L (heat shock protein family B (small) member 1 L homeolog): implicated via orthology, IEA based on HSPB1 (Hsa)
- hspb1.S (heat shock protein family B (small) member 1 S homeolog): implicated via orthology, IEA based on HSPB1 (Hsa)

Disease: Charcot-Marie-Tooth disease axonal type 2F
A Charcot-Marie-Tooth disease type 2 that has material basis in mutation in the gene encoding heat-shock 27-kD protein-1 (HSPB1).
Identifier: DOID:0110163
Synonyms: autosomal dominant Charcot-Marie-Tooth disease type 2F; Charcot-Marie-Tooth disease, neuronal, type 2F; Charcot-Marie-Tooth disease type 2F; Charcot-Marie-Tooth neuronal type 2F; Charcot-Marie-Tooth neuropathy, type 2F; CMT 2F
Parent terms: is a Charcot-Marie-Tooth disease type 2; is a autosomal dominant disease
